# HRK

Organism: Homo sapiens
Source: Harmonizome dataset Pathway Commons Protein-Protein Interactions
Set type: interacting protein
Association: protein-protein associations from low-throughput or high-throughput protein-protein interaction data
Measurement: association by data aggregation

harakiri, BCL2 interacting protein. This gene encodes a member of the BCL-2 protein family. Members of this family are involved in activating or inhibiting apoptosis. The encoded protein localizes to intracellular membranes. This protein promotes apoptosis by interacting with the apoptotic inhibitors BCL-2 and BCL-X(L) via its BH3 domain. Alternate splicing results in multiple transcript variants. [provided by RefSeq, Oct 2012] (NCBI Entrez Gene Database, 8739)

Genes (9):
BAD BCL2 BCL2A1 BCL2L1 BCL2L2-PABPN1 BNC1 C1QBP ELAVL1 MCL1

Link: http://www.ncbi.nlm.nih.gov/gene/8739
